# papilledema

Organism: Homo sapiens
Source: Harmonizome dataset HPO Gene-Disease Associations
Set type: phenotype
Association: gene-phenotype associations by mapping disease genes to disease phenotypes
Measurement: association by data aggregation

Genes (11):
MT-CO1 SOST MT-ND6 MT-ND5 FAM111A MT-CO3 MT-CYB IL11RA IDS MT-ND1 MT-ND2

Link: http://compbio.charite.de/hpoweb/showterm?id=HP:0001085
